Organism: Homo sapiens
Source: TFLink, small- and large-scale evidence

Targets (110):
ABCF2 ACADVL ADK AKT1S1 ANAPC5 AP3M1 ARHGEF37 BLCAP BLOC1S6 BST2 CACYBP CDH1 COASY COPS2 CSNK1A1 DDR1 DEPDC1B DIS3 DLG4 DNAJB4 DNAJC24 DNAJC28 DNMBP EIF3B EIF4A2
ELOF1 EPS8 ERCC1 FEM1A FNTB FPGS FZR1 GABPB1 GCNT3 GLI1 GRPEL2 GTF2H4 H2AX HDGF HIGD2A HIKESHI HPGD INO80B INO80B-WBP1 IVL KANSL2 KRT10 LACTB LPXN LTA4H
LYRM7 MAP3K11 MAPK6 MRPL24 MTUS1 MVB12A NIF3L1 NOP16 NR1D1 NWD1 ODR4 OGA PCLAF PCNX3 PIERCE2 PIKFYVE PJA2 POM121 PPIL3 PPP1R11 PPP2R5E PRCC PSMD8 RAD23B RAD52
RBBP4 RBBP5 RBCK1 REG4 RNF34 RPL37 RPL41 SAMM50 SCAND3 SDHAF4 SNX8 SPATS2L STXBP3 TBC1D17 TCAIM TCEANC2 TERT TGM1 TMEM123 TMEM59 TPR TRIM4 TSLIG1 UNK UTP3
VARS2 VIM WDR33 YARS2 ZBTB45 ZFP91 ZFP91-CNTF ZMPSTE24 ZNF33A ZNF627

Transcription factor: HOXA7 (homeobox A7)
